# ERBB4

Organism: Gallus gallus
Source: miEAA, miRTarBase mature

microRNAs (3):
gga-miR-199-5p, gga-miR-2131-5p, gga-miR-23b-5p
